proteasome-mediated ubiquitin-dependent protein catabolic process
Candida dubliniensis CD36, Gene Ontology annotations

The chemical reactions and pathways resulting in the breakdown of a protein or peptide by hydrolysis of its peptide bonds, initiated by the covalent attachment of ubiquitin, and mediated by the proteasome.

Identifier: GO:0043161
Synonyms: proteasomal pathway; proteasomal ubiquitin-dependent protein breakdown; proteasomal ubiquitin-dependent protein catabolic process; proteasomal ubiquitin-dependent protein catabolism; proteasomal ubiquitin-dependent protein degradation
Parent terms: is a ubiquitin-dependent protein catabolic process; is a proteasomal protein catabolic process
Child terms with annotated genes: anaphase-promoting complex-dependent catabolic process (5); SCF-dependent proteasomal ubiquitin-dependent protein catabolic process (1); ubiquitin-dependent protein catabolic process via the N-end rule pathway (1); cytoplasm protein quality control by the ubiquitin-proteasome system (3)
Aspect: biological process
Evidence codes: IEA electronic annotation

Genes annotated directly: acts upstream of or within, IEA (7):
RAD6, UBP6, CD36_65200, CD36_23110, CD36_64540, RPN1, CD36_31360

Further genes annotated to more specific terms (10):
- CD36_28630 (uncharacterized protein)
- CD36_34910 (phosphatidylinositol-3-phosphate-binding ubiquitin-protein ligase)
- CD36_42830 (putative ubiquitin-protein ligase)
- CD36_60090 (mRNA-binding ubiquitin-specific protease)
- CD36_62490 (uncharacterized protein)
- CD36_84840 (uncharacterized protein)
- CDC4 (SCF ubiquitin ligase complex subunit)
- CDH1 (Cdh1p)
- UBC4 (E2 ubiquitin-conjugating protein)
- YUH2 (Yuh2p)
